negative regulation of excitatory postsynaptic potential
Canis lupus familiaris, Gene Ontology annotations

Any process that prevents the establishment or decreases the extent of the excitatory postsynaptic potential (EPSP) which is a temporary increase in postsynaptic potential due to the flow of positively charged ions into the postsynaptic cell. The flow of ions that causes an EPSP is an excitatory postsynaptic current (EPSC) and makes it easier for the neuron to fire an action potential.

Identifier: GO:0090394
Synonyms: negative regulation of excitatory post-synaptic membrane potential; reduction of excitatory postsynaptic membrane potential
Parent terms: is a negative regulation of biological process; is a modulation of excitatory postsynaptic potential
Regulates: negatively regulates excitatory postsynaptic potential
Aspect: biological process
Evidence codes: IEA electronic annotation

Genes annotated directly (3):
- TMEM25 (transmembrane protein 25): involved in, IEA
- CBLN1 (cerebellin 1 precursor): involved in, IEA
- LRRK2 (leucine rich repeat kinase 2): involved in, IEA
